# MP:0010872 increased trabecular bone mass

Organism: Mus musculus
Source: Enrichr library MGI Mammalian Phenotype 2017
Set type: genes associated with a phenotype

Genes (14):
Csf1, Ctsk, Gab2, Gsk3b, Ltbp3, Mmp13, Plxna1, Pparg, Smurf1, Sost, Spon1, Tcirg1, Tob1, Tyrobp
